Organism: Homo sapiens
Source: miEAA, miRTarBase mature

microRNAs (3):
- hsa-miR-92a-3p
- hsa-miR-32-5p
- hsa-miR-92b-3p

microRNA set: RAB7B
